# ETV3L

Organism: Homo sapiens
Source: Enrichr library Enrichr Submissions TF-Gene Coocurrence
Set type: genes that most often occur with a transcription factor in gene lists submitted by users
Resource: http://amp.pharm.mssm.edu/Enrichr

Genes (299):
ABCA1, ABCA4, ABCB1, ABL2, ABTB2, ADGRG1, ADM, ADORA2A, AGRN, AHNAK, AIM2, ANGPTL4, ANKRD1, ARHGAP42, ARRDC4, ATF3, ATP2B4, AURKB, BAALC, BATF2, BATF3, BCL11A, BCL2A1, BCL3, BHLHE40,
BHLHE41, BIRC3, BMP6, BTG2, C1QTNF1, C3, CACHD1, CACNA1A, CACNA1E, CADM1, CASZ1, CCL2, CCL20, CCL3, CCL4, CCR7, CD40, CD44, CD55, CD82, CD83, CDC42EP2, CDH23, CDKN1A, CEMIP,
CFLAR, CHI3L1, CITED4, CMPK2, COLEC11, CPAMD8, CSF1, CSRNP1, CTDSP2, CXCL1, CXCL10, CXCL2, CXCL3, CXCL8, CXCR4, CYP1B1, DDIT4, DDR2, DDX60, DHX8, DLC1, DPYSL2, DUSP1, DUSP10, DUSP29,
DUSP4, DUSP5, EBF1, EBI3, ECE1, EDN1, EGR1, EGR2, EGR3, EHD1, EPHA2, EREG, ERRFI1, ETV3, F3, FADS1, FGFR1, FLT1, FMO4, FOSB, FOSL1, FSCN1, G0S2, GBP2, GBP5,
GDF15, GEM, GFI1, GFPT2, GJB2, GPR84, HAPLN3, HES4, HHAT, HIVEP3, HOOK1, HOOK2, HS3ST3B1, ICAM1, ICAM5, IDO1, IER3, IER5, IFI44, IFI44L, IFIT1, IFIT2, IFIT3, IGFBP5, IL10,
IL15RA, IL1A, IL1B, IL1R1, IL1RN, IL23A, IL6, IL7R, INHBA, IRAK2, ISG15, ISG20, ITGA6, ITGB3, ITGB8, ITM2C, JAG1, JUN, KANK1, KCNA3, KCNH4, KCNMA1, KCNQ4, KDM6B, KIF26B,
KLF4, KLF5, KMO, KYNU, LAMB3, LAMC2, LAPTM5, LCOR, LDLR, LGALS12, LIF, LMNA, LOXL2, LPAR1, LRFN5, LRIG1, LRRC32, LTBP2, MAFF, MAP3K8, MCOLN2, MELTF, MET, MGLL, MIR9-1HG,
MMP25, MMP7, MRTFA, MSC, MYO10, MYOF, NAMPT, NAV1, NCF2, NEURL3, NFKB2, NFKBIA, NFKBIZ, NIBAN1, NLRP3, NOL6, NR4A1, NR4A2, NR4A3, NRCAM, NRG1, NRIP3, NRP1, NRP2, OAS1,
OAS2, OAS3, OSER1, PCDHB16, PCDHGA5, PDE4B, PDE4DIP, PDGFRA, PDPK1, PFKFB3, PHLDA1, PKN1, PKP1, PLAU, PMEPA1, PPP1R15A, PRDM1, PRG2, PRKCSH, PTGER4, PTGIR, PTGS2, PTP4A3, PTX3, PXDN,
RASGEF1B, RASGRP3, RELB, RET, RFTN1, RGS1, RGS16, RGS18, RGS2, RGS9, RIPK2, RNF144B, RNF19B, ROR2, RORA, RRAD, RSAD2, RUNX3, S100A10, S100A9, SDC4, SEMA3C, SEMA4A, SERPINB2, SERPINB8,
SERPINE1, SGK1, SH3PXD2B, SLAMF1, SLAMF7, SLC1A3, SLC35F3, SLC6A2, SLC7A11, SLC7A5, SLCO4A1, SMIM29, SOCS3, SOD2, SPATA13, SPHK1, SPSB1, SPTB, SRC, SSTR2, TAMALIN, TBX15, TBX2, TFPI2, THBS1,
TIMP3, TINAGL1, TMCC2, TMEM132A, TNF, TNFAIP2, TNFAIP3, TNFAIP6, TNFAIP8, TNFRSF1B, TNFRSF9, TNFSF15, TNIP1, TNS1, TRAF1, TRAF3, TRIM67, TRPM2, UBE2L6, VCAN, VEGFA, VSIG2, ZC3H12A, ZNF697
